ROS1
Homo sapiens, Harmonizome dataset KEA Substrates of Kinases

ROS proto-oncogene 1 , receptor tyrosine kinase. This proto-oncogene, highly-expressed in a variety of tumor cell lines, belongs to the sevenless subfamily of tyrosine kinase insulin receptor genes. The protein encoded by this gene is a type I integral membrane protein with tyrosine kinase activity. The protein may function as a growth or differentiation factor receptor. [provided by RefSeq, Jul 2008] (NCBI Entrez Gene Database, 6098)

Link: http://www.ncbi.nlm.nih.gov/gene/6098
Set type: kinase
Association: substrate-kinase associations from low-throughput or high-throughput phosphoproteomics data
Measurement: association by data aggregation

Genes (1):
- ROS1 (ROS proto-oncogene 1, receptor tyrosine kinase)
